GO term: fungal-type cell wall biogenesis
Species: Candida dubliniensis CD36
Database: Gene Ontology annotations
Description: A cellular process that results in the biosynthesis of constituent macromolecules, assembly, and arrangement of constituent parts of a fungal-type cell wall. The fungal-type cell wall contains beta-glucan and may contain chitin.
Identifier: GO:0009272
Parent terms: is a cell wall biogenesis; is a fungal-type cell wall organization or biogenesis
Child terms with annotated genes: fungal-type cell wall polysaccharide biosynthetic process (3); ascospore wall biogenesis (1); fungal-type cell wall beta-glucan metabolic process (5)
Aspect: biological process
Evidence codes: IEA electronic annotation; IMP mutant phenotype

Genes annotated directly (3):
- OCH1 (Och1p): acts upstream of or within, IMP PMID:33364531
- PKC1 (protein kinase C): acts upstream of or within, IEA
- ROM2 (Rho family guanine nucleotide exchange factor): acts upstream of or within, IEA

Further genes annotated to more specific terms (5):
- PHR2 (1,3-beta-glucanosyltransferase)
- CD36_13040 (17-beta-hydroxysteroid dehydrogenase-like protein)
- PGA4 (1,3-beta-glucanosyltransferase)
- XOG1 (glucan 1,3-beta-glucosidase)
- GSC1 (1,3-beta-glucan synthase)
